congenital muscular dystrophy-dystroglycanopathy type A13
Xenopus laevis, Alliance of Genome Resources disease annotations

A congenital muscular dystrophy-dystroglycanopathy type A that has material basis in homozygous or compound heterozygous mutation in B4GAT1 on 11q13.2.

Identifier: DOID:0111238
Synonyms: congenital muscular dystrophy-dystroglycanopathy with brain and eye anomalies type A13; MDDGA13; muscular dystrophy-dystroglycanopathy (congenital with brain and eye anomalies), Type A, 13; Walker-Warburg syndrome or muscle-eye-brain disease, B3GNT1-related; Walker-Warburg syndrome or muscle-eye-brain disease, B4GAT1-related; Walker-Warburg syndrome or muscle-eye-brain disease, B4GNT1-related
Parent terms: is a congenital muscular dystrophy-dystroglycanopathy type A
Evidence codes: IEA electronic annotation

Associated genes (1):
- b4gat1.L (beta-1,4-glucuronyltransferase 1 L homeolog): implicated via orthology, IEA based on B4GAT1 (Hsa)
